Cblb
Mus musculus, miEAA, miRTarBase mature

microRNAs (7):
- mmu-miR-1894-3p
- mmu-miR-19b-3p
- mmu-miR-223-3p
- mmu-miR-27a-3p
- mmu-miR-27b-3p
- mmu-miR-301b-3p
- mmu-miR-673-5p
